Organism: Sus scrofa
Source: Gene Ontology annotations
Aspect: biological process
Evidence codes: IEA electronic annotation; ISS sequence or structural similarity

Genes annotated directly (4):
- HEY2 (hes related family bHLH transcription factor with YRPW motif 2): involved in, IEA
- STRA6 (signaling receptor and transporter of retinol STRA6): involved in, IEA
- JAG1 (jagged canonical Notch ligand 1): involved in, IEA
- LRP2 (LDL receptor related protein 2): involved in, IEA; ISS

GO term: pulmonary artery morphogenesis
The process in which the anatomical structures of the pulmonary artery are generated and organized. The pulmonary artery is the artery that carries blood from the heart to the lungs.
Identifier: GO:0061156
Parent terms: is a artery morphogenesis
